Jund (jun D proto-oncogene, AP-1 transcription factor subunit) (part 4 of 4)
Mus musculus, TFLink, small- and large-scale evidence

Targets, continued:
Arhgef6, A930009A15Rik, Gtf3c2, Cog7, Rbm22, Serf2, Bub1b, Trim32, Pdia4, Saraf, Rnaseh2c, Mfn1, Ccr1, Zfp36l1, Micu2, Tgfbr1, Kptn, Hdac4, Lig4, Ca8, Ccdc15, Numbl, Lmbr1l, Ermardl1, Ano8,
Ash1l, Hcst, Vps18, Tcp1, Ocln, 3300002I08Rik, Cfap54, Creb5, Rasal1, Ttll4, Pik3r5, Cog6, Lamb1, Prkar2a, Polq, Gdf11, Bag4, Iqce, Snx21, Mif, Kmt2a, Rars2, Mtmr10, Atp5f1a, Sfi1,
Tmco1, Gm14137, Irak4, Pcbd2, Psd3, Fam168a, Zfp397, Itm2c, Cnot3, Slit2, Tomm20, P3h2, Paxx, Ucn2, Mutyh, Bbs10, Rln1, Cacfd1, Cystm1, Cyp39a1, Nppc, Aoc1, Dynlt3, Nutf2, Rhbdf1,
Mccc1, Plb1, Cenpk, Wdr77, Dgkg, Scara5, Gm10718, Paics, Slc1a4, Otub2, Arhgap15, Psip1, Pofut1, Xndc1, Ttc17, Sec14l2, Haus7, Casp3, Ssc4d, Upf1, Amot, Tbck, Zmym6, Sephs2, Vps8,
Amacr, Uba2, Selenop, Cep162, Mterf3, Parg, Luzp1, Insr, Ppp2r3a, Abhd13, Cdk14, Cwf19l2, Apex1, Pdcd7, Hmg20b, Bmp2k, Nudt12, Vcl, Birc6, Slc25a13, Dph7, Cnot10, Stambpl1, Vsig8, Srrt,
Arhgap45, Mapk1ip1, Pak1, Sptan1, Neil3, Ldb3, Synpo, Plscr3, Sult6b1, Abi3, Abhd16b, Zfp367, Fimp1, Dr1, Brd2, Clic4, Bbs2, Pus1, Tmem270, Ttyh3, Invs, Katnal2, Fmnl2, Atp8a1, Msl3,
Alkbh4, Lrrc73, Zkscan1, Zfand6, Fancm, Timm9, Galnt2, Psmd11, Ranbp3, 2610021A01Rik, Trpc4ap, Clec12a, Ncf4, Elapor2, Lyrm4, Dhx33, Ankrd1, Prss32, Angptl3, Ints3, Fam53c, 9530068E07Rik, Lipe, Mettl4, Mbd5,
Ttc9c, Evi5, Ndfip1, Atoh8, Shmt1, Ubxn1, Syde2, Ephb3, Prkce, Clcn3, Iqgap2, Slc25a17, Yy1, Cert1, Pnpt1, Insrr, Bcl2l11, Kcnk6, Dus1l, Trpm1, Rnft2, Pum1, Ndufb11, H2bc21, Fmnl3,
Stt3a, Rps5, Ttll12, Sugt1, Npb, Cap1, Slc16a3, Zim1, Ldhd, H3c2, Mrpl33, Ankrd52, Dennd5b, Mllt11, Bcl11b, Prr11, Layn, Ephb2, Mcts1, Fbxl2, Dnajb9, Plekho2, Slc17a1, Pnkp, Arfgef3,
Pde7a, Cd69, Hoxa3, Gen1, Pik3r2, Pskh1, Rhot2, Wdr90, Mlec, Tmem82, Cd151, Ppp4r3b, Selp, Bcl2l1, Klra17, Dcaf13, Vps51, Gpr137b, Eif3d, Mafb, Rnf25, Zfp871, Scn5a, Qtman, Slc4a2,
Nr2c1, Fmo5, Ube2d3, Tcea1, Fes, Hikeshi, Pacsin2, Zfp385a, Ube2t, Pccb, Mccc2, Tnip3, Tfap4, Ide, Casc3, Asap2, Chrna2, Slc36a1, Plpp7, Tsku, Smc2, Cd14, Dnm1, Mrpl39, Eef2,
Psmd2, Pld4, Bst2, Exosc4, Racgap1, Gap43, Tlr4, Entr1, Zfand2b, Cdkl3, Mif4gd, Net1, Slc4a7, Emd, Tom1, Dctn6, Rab36, Fhod3, Galns, Arhgap29, Fam3b, Aldh1l1, Synj1, Tmem170b, Glt8d1,
Endou, Zfp518a, Gm20518, Ube2r2, Trpv3, Rbbp4, Atxn7l1, Rusf1, Tmem52, Vwa1, Cln3, Stn1, Pex13, Obsl1, Rnpep, Tdg, Samd3, Ap5m1, Arid1a, Klrd1, Dnajc19, Gm7008, Ube2d1, Ecel1, Ly6g6c,
Ifih1, Gfpt2, Lhx1, Ssbp1, Cutc, Taf1d, Mc5r, Sectm1b, Lrrc8c, Cfh, Pdzd7, Ypel3, Apol9a, Pts, 1810024B03Rik, Lct, Dlgap5, Ccl9, Zfp689, Kif13a, Spata6, Borcs5, Mpp1, Ski, Uqcc6,
Tspan32, Zfhx3, Cdkal1, Map7d1, Limk1, Pals2, Sh3bgrl, Il3ra, Rtn4, Gda, Zeb1, Tbc1d15, Creb1, Dcaf11, Casp8ap2, Chchd3, Rbm10, Dapk3, Plaur, Agap3, Dmac2l, Ccdc127, Spic, Kcnab3, Ipmk,
Ccnjl, Rita1, F10, Bcr, Gm9978, Igsf9b, Sco2, L2hgdh, Taf9, Snapc3, Il27, Stt3b, Sltm, Lnx2, Mylk3, Tsga10, Zfp335, Nyap1, AA474408, Zfand2a, Nae1, Atp9b, Emc9, Gjc2, Agpat4,
Cstdc2, Mcm2, Cfdp1, Marchf1, Aldh3b1, Cxcr6, Mthfd2, Fam204a, Adap1, Slc35d1, Gm10715, Rps27, Cpsf1, Crocc, Prss51, Rgs9bp, Stard4, Map3k9, Ppm1b, Cyrib, Yif1a, Fbxl13, Iqgap1, H2bc9, Nde1,
Hspa13, Txndc16, Adgrg2, Pik3r6, Sdf4, Chrne, Spast, Tnfrsf22, Nrf1, C2cd5, Ap3s1, Tbc1d30, Dars2, Prmt5, Cldn23, Gspt2, Pes1, Naa50, E130116L18Rik, Zfp446, Zfp141, Pou5f1, Tsen2, Tma16, Tor3a,
Ube2a, Spata6l, Gorasp2, Rftn1, H2-T23, Spop, Tusc2, 4930524J08Rik, Rnf217, Tal2, Arap2, Tex9, Csnk1g1, Uso1, Esr1, Ubiad1, Chmp4b, Mtpn, Crk, Mpz, Sec13, Cxcl12, Sec16a, Flywch1, Adss1,
Ctse, Ndufa10, Tlr8, Idh2, Dnm3, Duoxa1, Gramd1b, Rab3c, Dlk2, Ska3, Ccnd2, Nek3, Rnf41, Or6c3, Acod1, Gba2, Acot7, Zfp267, Prelid3a, Gpr146, Gpr176, Rps11, Pdrg1, Cep95, Adam1b,
Kctd21, Xirp1, Dek, Bambi, Rcsd1, Acsf2, Siglec1, Basp1, Zscan2, Rab30, Drosha, Zfp366, Exoc6, Etv5, Rnasel, Gm6569, Zbed6, Phf8, Chmp1a, Lag3, Chrnb2, Zfp26, Susd6, Cdk9, Tmem109,
Kiaa0100, Pkd1, Mcmbp, Wdr82, Adgrl1, Fhod1, Eng, Glipr2, Arf4, B230307C23Rik, Trav13d-4, Or10aa1, Rcc2, Gli3, Ankrd16, Nr1h3, Mga, Gnptg, Rps28, Nudt9, Cenpa, Fpgt, Phf20, Stfa3, Msr1,
Tmem268, Bcl2l2, Rhoc, Nfic, Ublcp1, Asxl2, Pmpca, Efna1, Fam149b, Clec16a, Krit1, Id3, Eif5a2, Cyp4f16, Mdm2, Ndufa3, Art5, Gipc2, Acad8, Eif2ak1, Nfe2l1, Adcy3, Naxd, Trem2, Enthd1,
Ythdf3, Nectin4, Tmem266, Tmem119, Coq9, Odf2l, Srgap1, Zfp362, Atl3, Hmgn2, Atad2, Cdkn3, Ctsd, Prpf18, Nlgn2, Tsg101, Ano6, Pgap1, Rxylt1, S100a10, Sema3d, Oas1b, Fam90a1b, Dtymk, Rbm42,
E130208F15Rik, Abcg2, Pradc1, Cchcr1, Rbm14, Zcchc17, Atp6v1f, Sgsh, Akap10, Mob3b, Mob1b, Cisd2, Lrrk1, Nono, Cop1, Atf7, Hepacam2, Dusp12, Pwwp2a, Mms22l, Gli1, Anp32e, Ccr4, Fam81a, Rpl24,
Mipep, Junb, Cyp4f17, Slc38a8, Serpine2, Slc17a8, Dock1, Cd99l2, Cdc14a, Celsr1, Acvr1, Mtln, Agpat1, Rock2, Zpbp, Ppp6r3, Cab39, Smdt1, Brf2, Katna1, Mto1, Coro2a, Rsph3b, Klrc3, Asprv1,
Gm5475, Tmod4, Ggps1, Nrtn, Sbk1, Zbtb9, Dnajc16, Pbld2, Kremen1, Tbc1d1, Acbd3, Sf3a2, Tdrd3, Echdc1, Ntng2, Ccl3, Eef1e1, Ube2v1, Relt, Snrpd1, Shank1, Poc1a, Proser3, Asb8, Gne,
Qrfp, Zfp507, Gpatch8, Lsm3, Pfkl, Tmod3, Cdc42, Rnf2, Gm5150, Psmc2, Snx24, Lztfl1, Gramd2a, Pura, Uhmk1, Acvrl1, Dhx32, Zfp369, Trim41, Slc25a33, Svbp, Naa30, Nfat5, Bst1, Bcap31,
Nol11, Ovca2, Slc37a1, Ap4e1, Adora2b, Celf3, Ndufa5, Cd320, Atp1a2, Rcc1l, Pou2f2, Rps19bp1, U2af1, Vps4b, Rrp9, Gnptab, Stxbp4, Mynn, Myorg, Matn2, Cnep1r1, Elk3, Btc, Hmbs, Lhfpl6,
Sema4d, Mfsd8, Tram2, Tmem144, Gtf2h4, Septin4, Zfp90, Hmmr, Cenps, Rps29, Rmnd5b, Vill, Sh3glb1, Ptpdc1, Cs, Mef2c, Gar1, Lrrc8b, Mthfsl, Pbxip1, Smg1, Tmem165, Fahd1, Acin1, Lyst,
Btnl2, Ccdc9, Arhgap31, Mlst8, Meis3, Atp13a1, Irgm2, Atxn10, Smarcd1, Gcnt1, Sh3bp4, Zfp235, Myo1d, Ctdsp1, Top3b, Mpnd, Lratd1, Nhlrc3, Eef1akmt2, Gmpr2, Znhit2, Wwox, Sftpb, Dbnl, Mtnd4,
Rabgap1, Sde2, Yeats2, Zfp994, Cyb5d1, Ptk2b, Coro1b, Nedd4, Nckap1l, Ikzf3, Myo5a, Ckb, Fry, Rab32, Pde10a, Hacd1, Gnl3, Smad7, Fbxo40, Csnk1e, Gm8113, Ctnnd1, Tk2, Slc26a6, Zfp995,
Furin, Tmbim4, Elp1, Abcd3, Lgals3, Ubash3a, Rev3l, Hivep1, Trdv4, Smagp, Usp38, Ccr5, Kdelr3, Gabarap, Isg20, Ccdc39, Gpr174, Naif1, Pole4, Mtmr14, Eif1ax, Cyp4f18, Acot12, Psmg3, Tfg,
Wdr5, Prpf40b, Tbc1d9, Usb1, Fra10ac1, Cfap36, F2r, Golga2, Ccne1, Insig2, Dnaja2, Cdk17, Decr1, Arhgap12, Lbp, Plppr2, Pex14, Tnk2, Galnt3, Mrpl58, Nt5dc1, Bnc2, Ube2l6, Zfp120, Gyg1,
Hadhb, Oaf, Daxx, Zmat3, Armc10, Osbpl3, Nsf, Minpp1, Gfpt1, Serpina3a, Zfp532, Trappc2b, Hagh, Mrps35, Snrnp200, Ptges2, Slc52a3, Pdcd1lg2, Prkar1a, Zfp7, Psma7, Gm12353, Glrx2, Reep2, Xrn1,
Nhlrc1, Nkg7, Mmab, Rrp1b, Pop1, Stag3, Chaf1b, Derpc, Aldoa, Rnf215, Ccar2, Sec61bl, Trnp1, Ciita, Ca12, Nek10, Zdhhc8, Clk3, Zc3h8, Timm50, Prrg2, Abhd17b, Hsdl1, Ptgr3, Trmt13,
Gstt1, Slc11a1, Aco2, Rexo2, Gtsf1, Nfkbiz, Fxr1, Sema6b, Usp33, Dbt, Lpp, Zfp275, Fhip1b, Matn3, Akirin1, C2, Atp6v0e, Aplf, Il17f, Ddhd2, Rxra, Pigx, Snupn, Aldh7a1, Nup188,
Il6ra, Hint3, Tab2, Oxa1l, Vegfc, Bod1, Il11, Crb3, Vapb, Lrrtm2, Prss36, Ccn5, Bahd1, Gca, Bmx, BB014433, Fbxo46, Dtd1, Ifi205, Dap, Gnal, Rnf139, Gnb3, Slc37a3, Mavs,
Tlr2, Trim44, Gngt2, Bysl, Rab39a, Sowahb, Mtf2, Fuom, Zfp729a, Etv3, Jmjd8, Arl13b, Stk25, Zfp821, Ufm1, Rnase6, Rab35, Rpl37a, 1700025C18Rik, Mrgpre, Slf2, Rpl32, Nbr1, H2-M2, Fxyd5,
Pik3c2a, C1qb, Acads, Psma3, Zfp248, Nelfb, Stard10, Chst12, Senp5, Tmem59l, Tnfrsf14, Srr, Mfsd11, Ccl22, Bltp1, Ccdc77, Il17c, Zfp467, Farsb, Tm7sf2, Ppp4r1, Cmklr1, Rchy1, Prkacb, Fktn,
Fhl3, Nt5dc3, Sgo1, Dipk1b, Tnks2, H2az2, Rassf7, Luc7l, Ivd, Vps35l, Snx14, Srrd, Loxl3, Stk36, Dag1, Ccdc138, Nme1, Recql4, Kalrn, Ppp2ca, Egr2, Fabp9, 4921508M14Rik, Tubb6, Gm49342,
Pml, Fbxw11, Tbc1d31, Pon3, Fgf13, Zfp629, Calu, Cops5, Lias, Nfkb1, Lyl1, Irf3, Vtcn1, Arhgap17, Exoc3l4, Ccl8, Mphosph9, Pdlim2, Rffl, Prps1, Ip6k1, Mcm10, Mrpl27, Aup1, Hivep2,
Nasp, Zfp207, Rad23a, Ints7, Epm2aip1, Tmem47, Pld2, Fkbp4, Rufy4, Fndc7, Fancb, Prkar1b, Gpr132, Naa80, Mapk1, Naip6, Sbk2, Lrrc34, Zfp459, Fam193b, Nr2f6, Lgr4, Adamts14, Oser1, Abracl,
Olr1, Knop1, Itpkc, BC024978, G6pdx, Rnf207, Coxfa4, Mak, Med6, Psme1, Enpp1, Rsph3a, Aqp8, Klk1b11, Zfp758, Ywhah, Pomk, Ccdc71, Rbp2, Adgre1, Tsr2, Mt1, Cdc50a, Zfp410, Alg11,
Acy1, Lpar5, Rad51b, Anapc10, Umps, Abhd5, Ankrd2, Cd2, Catip, Iqcg, Tcstv6a, Acot8, Aptx, Ccdc157, Aacs, Trim6, Ero1b, Trappc8, Htra4, Trmt61a, H2-Q6, Dnph1, Lad1, Isl2, Cox11,
Nherf2, Akap9, Ppp1r12c, Rpl29, Harbi1, B3gnt5, Ssr1, Gtf3c4, Otub1, Ing5, Slc27a6, Fam111a, Scn3a, Rps6kc1, Arl6ip1, Tubgcp4, Usp16, Hopx, B930094E09Rik, Hps6, Cit, Tnfaip2, Ablim1, Milr1, Vgll3,
Smap2, Nop56, Myrf, Card11, Oas1g, Irak3, Thoc2, Ccdc134, Kras, H2-K1, Lig3, Xaf1, Cmip, Sh3yl1, Fkbp3, Otx1, Aire, Eno3, Epb41l2, Afap1l2, Psmc5, BC034090, Dst, Elovl2, Rgs12,
Gid8, Got1, Ccdc74a, Chkb, Fkbp8, Ccdc25, Tssk6, Mycbp, P2ry13, Slfn8, Ctnnbip1, Tbc1d13, Golm2, Mid1ip1, Fgf18, Ube2s, Magt1, Fam217b, Cbx8, Prkcsh, Rnf113a1, Twf1, Kif15, Ptpn22, Txlnb,
Tsc22d3, Lhfpl7, Aktip, Nup214, Tlr1, Sh3bp5, Dstyk, Qtgal, Ank2, Zmat5, Nav2, Stk3, Ttyh1, Rabep2, Traj3, Fam78a, Amigo3, Dnah14, Dtx3l, 1700020L13Rik, Mtarc2, Fam221a, Trp53inp1, Klhl2, Plpp5,
Ttll1, Npas2, Psph, Ccl4, Ppig, Zdhhc7, Tprg1l, Cdk7, Pip4p2, Slc13a2, B3galnt1, Ptov1, Tmem74, Mrpl14, Hps5, Adgb, Rnpc3, Gtse1, Cd52, Zfp707, Zdhhc13, Rbp7, Pilrb2, Cd86, Adora2a,
Ppp1r3e, Impact, Exosc1, Prpf19, Eif3k, Tarm1, Slc41a2, Wnt1, Sp6, Cbx4, Arvcf, Mtmr6, Gpcpd1, Mims2, L3mbtl3, Nr2c2ap, Tnfrsf4, Mrpl48, Pter, Irf2bp1, Traip, Rragc, Hspb9, Prr14, Zfp87,
Pcp4l1, Ube2i, Ubl3, Rbm12b2, Atf1, Dynll1, Osbpl1a, Nphp1, Tmem60, Gck, Klhl9, Get3, Sgo2, Prpf6, Mri1, Vps11, Mthfsd, Lrrc41, Fv1, Zfp1001, Ttc27, Naa20, Rasgrp1, Uba1, Akr1a1,
Dpy19l4, Rasgef1a, Actn1, Hyls1, Oxsr1, Arpc2, Abhd2, R3hdm1, Tspan14, Tpd52, Anxa4, Agbl3, Dpysl5, Sik3, Appbp2, Prpf38b, Cox20, Celf2, Rnf4, Klhl3, Sdcbp2, Sord, Cct6b, Ighv7-3, Tomm40,
Mapk8ip2, Mylk, Pdpk1, Dnajc2, Arl14, Ankrd37, Serhl, Efcc1, Errfi1, AA986860, Casp12, 6820408C15Rik, Ubl4a, Dcp2, Ccdc89, Gtpbp6, Nlrp3, Lrrc66, Cd300c, Ndufs8, Tmem95, Cacna1s, Inpp5j, Sipa1l3, B4galt1,
Zfyve21, Hoxa2, Ctnnb1, Cdh23, Opa3, Npat, Chmp1b2, Fxr2, Wipi2, Usp28, B3galt5, Islr2, Aars1, Spaca9, Fabp12, Oas1c, Tbxa2r, Tns3, Znfx1, Zfp354b, Gata3, Large2, Tedc1, Fbxo3, Nat8f1,
Nelfcd, Smg5, Espn, Slc39a6, Gpr160, Krt13, Ube2q2, Bcl7b, Scarf2, Zswim6, Sap30, Sfr1, Thrb, Prpf39, Msh5, Csf2ra, Selenom, Psmc6, Aph1c, Gm43552, Cep135, Klc4, Cenpi, Alg13, Cysltr2,
Cxadr, Yod1, Slc35e3, E030030I06Rik, Rgmb, Phb1, Coq3, 6430550D23Rik, Tmed9, Syngr2, Gdpd5, Slc35b4, Slc26a3, Gtf2f1, Ndufv3, Ccdc14, Hvcn1, Exosc8, Mthfd1l, Rap2a, Hspa4, Zbtb44, Zfp438, Herc6, Mtch2,
Cfl2, Gm17402, Rbak, Map1lc3b, Rack1, Angpt2, Pwp1, Gprin3, Atg9a, Thrap3, Lrch4, Snrnp25, Cfap97, Cspp1, Pde3b, Actl6b, Pgbd5, Pcdh15, Zfp39, Fat1, Cdv3, Samhd1, Mex3c, Rbm20, Polr1c,
Whamm, Rps9, Bbc3, Eeig2, Pde7b, Lims2, Awat1, Dmxl2, Ehmt1, Marchf7, Det1, Ergic3, Thap7, Gcnt4, Pnp2, Slc43a2, Nsa2, Eif2ak3, Cfap184, Taf12, Elovl3, Lzts3, Etfbkmt, Zfp706, Cavin3,
Cdk10, Mettl3, Rpl28, Sfpq, Inafm2, Urod, Frmd8, Rlf, Thoc3, Cplane1, Tnrc6a, Kat8, Gstm4, Phospho1, Abraxas1, Inka2, Slc25a14, Abcg3, Chic2, Ftsj3, Stk16, Gprc5a, Gm42674, Acad9, Sdr16c6,
Wfdc21, Arl4a, Spef2, Faf1, Chordc1, Jak1, Ost4, Nsfl1c, Lcorl, Mertk, Fbp2, Rfk, Saxo2, Agxt, Csk, Rpp21, Slc39a3, Zfp91, Gm3336, Nol4l, Fam167b, Ddost, Ascl4, Dgka, Twnk,
Uap1, Cd300lg, H2bc18, Gab1, Fblim1, Trim36, Ngly1, Parp8, Appl1, Ifnar2, Dctn5, Wdr4, Mecr, Sae1, Cltc, Pfkfb1, Letmd1, H2ac13, Pptc7, Hif3a, Sardh, Mvb12a, Capns1, Plpp6, A130057D12Rik,
Nsl1, Psmb2, Tnrc6b, Rexo1, Zbtb46, Dmac1, Nudt4, Ifitm7, Depdc5, Slx9, Ube2n, Niban3, Klhl17, Ube2o, Pym1, Ngrn, Eif3m, Trmt2b, Psmd5, Igkc, Guk1, Urb1, Zfp276, Bag6, Hspa1a,
Rbmx2, Zfp846, Pus7, Ms4a14, St3gal6, Dcaf10, Rhbdd2, Prkag3, Timm13, Tmem214, Arhgef3, Tnfrsf1a, Scrn3, Ccdc22, Akt3, Cdiptos, Lsm6, Timp3, Atl2, Spock1, Glyat, Asb6, Mmp27, Rnf103, Ebf1,
Tnp2, Bbip1, Gpr119, Tex48, Zfp541, Ggh, Ubr1, Krt33a, Pou2af1, Eml2, Cd2bp2, Zmynd11, Cdc25b, Olfm2, Rab1a, Rpl19, Nudc, Sox15, Letm1, Sp100, Dpy19l3, Cd44, Elf3, Sh2d5, Glyatl3,
Ghr, Lpar6, Psmd13, Rpl22, Gm10717, Epb41l1, Cks1brt, Hddc2, Gpr141, Rps20, Galt, Med13l, Ubxn6, Aif1, Slc12a2, Nckap1, Zfp62, Disc1, H1f4, Dvl2, Dennd6a, Tmt1a, Cdk18, Spin4, Gm27021,
Asb2, Micos10, Mettl13, 9130230L23Rik, Arhgap24, Slc25a10, Mtrr, Plekha8, Guca2a, Pbld1, Fkbp15, Gvin1, Cry2, Rida, Lmf2, Pygl, Gpd2, Rpl38, Fignl1, Traj52, Cryzl1, Tspan18, Socs7, Pcdh11x, Blm,
Rabggta, Cd300lb, Best3, Fgd4, Edc3, Atp13a4, Fstl3, Spink4, Adamtsl5, Rasa1, Gnpda1, Blvra, Tsc1, Cox19, Odr4, Gde1, Igf2bp2, Nufip2, Ntmt1, Fam89b, Ankra2, Grap2, Uqcc5, Zfp868, Pam16,
Syk, Cx3cl1, Smarca5, Ap2a1, Pdcd6ip, Sik2, Nabp1, Trir, Cyfip1, Ldha, Rrp8, Foxj3, Kif1a, Trappc6a, Arsk, Iqsec1, Atxn1, Cyp4v3, Rmi2, Necab2, Aurkaip1, Lamp2, Mgrn1, Zbed4, Pdgfrl,
Tmem200b, Lats1, Ipo5, Sgpl1, Akr1c13, Ndufaf1, Heatr3, Rps19, Slc10a7, Cyb5a, Slc25a11, Tpbg, Zfp28, Mettl16, Chit1, Zfp316, Acaca, Slc25a29, Sec24a, Ndufa8, Ndufaf3, Ankrd28, Gna12, Rwdd2a, Dnajc30,
Map4, Apon, Ybx3, Kcnk7, Cd68, Foxred1, Dcaf15, Epb41l4b, Uty, C1qtnf5, Fbxo6, Grxcr1, Tcte2, Gpr180, Tnks, Dhrs13, Ruvbl1, Hspa1b, Scoc, Camk1, Klf5, Ifi204, Haus2, Klri1, Pnpla3,
Fbxw10, Arhgef7, Asap3, Klf2, Cdkl1, Dgat2, Hspa14, Tmem242, Nlrp10, Zbtb11, Me1, Cops3, Lyplal1, Pygb, Pbx4, Lmo4, Rbpjl, Med28, Xpa, Rad54l2, Phf21b, Etf1, Khk, Lpxn, Fam20c,
Abhd11, Sult2b1, Dnajc14, Pdcd2l, Trp53rka, Map3k7cl, Sumo1, Dalrd3, Rpl3, Dok3, Adgrf1, Rab1b, Pak6, Marchf6, 4930579F01Rik, Ap5z1, Ddx54, Arhgap25, Hspe1, Lrrc57, Tmem120a, Golim4, Tmem161a, Usp48, P2rx3,
Rpgr, Babam2, Zc3h6, Btbd8, Tcf3, H2-T5, Hsbp1, Rc3h1, Macrod2, Poglut1, Ifi203, Abcf3, Tnfrsf12a, Zfp974, Zfp74, Oit3, Tango6, Rgs20, Pias2, Krt16, Ifi27l2b, Ppard, Elovl7, Kctd4, Fam185a,
Zfp81, Ubox5, Fzd5, E2f5, Rusc2, Dcaf5, Tef, Nrip1, Lamb2, Pex16, Ap3b1, H2ac25, Canx, Bop1, Rtf1, Dapp1, Xrra1, Dnmt1, Ccnd1, Tm9sf4, Amdhd2, Klhl20, Trub2, Fosl1, Scaf4,
Zfpm1, Ubtd1, Meox1, Srp14, Cdc34, Chrdl2, Xxylt1, Srgap2, Ampd3, Ythdc1, Ms4a6d, Tmem39b, Ptger2, Sumo3, Fasl, Ccser2, Dock9, Ecm1, Dnajb6, Zfp37, Sumf1, Gzmb, Dhx40, Anapc2, Zfp617,
Otud3, Dcstamp, Gm5148, Syt2, Prpf4, Preb, Aggf1, Atmin, Pemt, Ramac, Fkbp11, Otud7b, Zdhhc9, Cbx6, Rnf19a, Ift88, Vti1b, Sucla2, Usp1, Pole3, Ciapin1, Gbp8, Zfp668, Adgra2, Mppe1,
Ddb1, Csnk2a1, Prodh2, Tns1, Mex3d, Ubash3b, Prf1, Gm19684, Nipal3, Aplnr, Ttc1, Bbs5, Mdh2, Ralgapa1, Sox12, Uqcc4, Rgs9, Rapgef1, Pla2g7, Supt6, Mmp1a, Hexim2, Snx5, Ninj1, Nos2,
Borcs8, Rabl6, Shc3, Srf, Ubxn7, Plpbp, Pafah1b2, Spryd4, Zfp770, Slc25a16, Zmynd8, Rbm17, Slc25a4, Nim1k, Mtx3, Atg101, Nxpe5, Usp36, Polm, Prodh, Sh3pxd2b, Tmem191, Liat1, Oxct1, Ubqln1,
Chst3, Ifit1bl2, Il1rap, Tep1, Stk24, Mcm3, Pde4a, Lhfpl2, Dbi, Dvl1, Mcm8, Iars2, Gpn3, Zfp182, Adamtsl2, Rabep1, Lmna, Tmem50a, Plin1, Sgsm2, Traj42, Zfp513, Idh3a, Gatc, Tmed3,
Icosl, Tmem176a, Rab10, Poln, Fn3k, Gng10, Mfsd6, Msto1, Nup37, Agrn, Ank1, Foxk2, Gm26938, Pitx2, Peds1, Taf7, Smpd2, Fli1, Aox4, Spats1, C730034F03Rik, Spag5, Bcl2a1d, Nup43, Spr,
Cct8, Pds5a, Tpcn1, Lmtk3, Klk10, Ccdc167, Map1b, Nudt5, Wdr74, Slc25a35, Paip2b, Dna2, Cyb5rl, Amotl1, Nap1l2, Pdzk1, Tmem229b, Prkx, Slx4ip, Mcemp1, Ap4m1, Pclaf, Unc5cl, Cachd1, Uqcrh,
Gm10941, Fbxo34, Rcl1, Cd2ap, Ncstn, Ndufa6, Nsmf, Lrrc15, Arhgap39, Castor2, Fstl1, Crnkl1, Maf, Gm28042, Abca1, Surf2, Tec, Timm10, Prrc2c, Retreg1, Ctss, Sin3a, Slc30a3, Ubr4, Phxr4,
Tmem41a, Psmc3, Rapgef5, Pold1, Lef1, Ndufaf5, Ctla4, Wrap53, Acot9, Prss29, Col6a3, Ptpa, Leng1, Brap, Bloc1s4, Vps54, Mrpl17, Akr1c18, Gypa, Zfp30, Adtrp, Fuca2, Rpl17, Mon1b, Ccdc28b,
Spcs3, Fam131a, Ets2, Trim23, Rilpl1, Tcirg1, Gm6658, Daam1, Haus1, Rsl1d1, Grb10, Pfdn1, Gemin8, Chst15, Dlg4, Ulk4, Arhgap32, Chtf18, Rasa2, Hectd3, Acad10, Ccdc148, Rsph1, Tapt1, Coro1c,
Terf1, Ccdc122, Adprs, Fam169b, Dmkn, Eps15l1, Col8a1, Kat6b, Hnf4a, Marchf2, Tpt1, Snx2, Cyp24a1, Bicral, Ccdc186, Ttc21b, Slc15a4, Stox2, Ercc8, Rbbp6, Orc4, Poll, Rbl2, Cracdl, Tceal8,
Lyzl6, Scaf11, Afg3l1, Oxnad1, Chrac1, Arl6ip6, Cfap52, Patl1, Phax, Poli, Tceal1, Pcnt, B9d2, Fbxo33, Slc13a1, Chek2, Nek11, Ska1, Ankef1, Rrp7a, Dexi, C1qbp, U2surp, Rbm12b1, Gm26965,
Eif4g1, Jrk, Hsp90aa1, Timm17a, Nipbl, Tst, Jade1, Kdm4c, Eid2b, Emb, Mafa, Zdhhc18, Kif18b, Efhc1, Mtmr9, Cd200r4, Slc35b2, D8Ertd738e, Brd1, Rnf114, Kti12, Kifap3, Src, Flrt2, Rbfox3,
Vax2, Wdr62, Ggt1, Atrip, Calhm6, Abca8b, Copg2, Tex2, Naa15, Zc3hav1, Igsf6, Tbcc, Zfp747, Plxnc1, Cysltr1, Fth1, Tigit, Nagk, Pnrc1, Clec2l, Msantd2, Bin1, Rabggtb, Cwc22, N4bp2l2,
Asb3, Wfs1, Acad12, Grk4, Nckipsd, Kif19a, Ndufb5, Slc3a2, Ror2, Yes1, Pomp, Tm4sf19, Hbq1a, Rab2a, Tars3, Tha1, Sos2, Pus7l, Meaf6, Hjurp, Gpx8, Lpar2, Seh1l, Sec24b, Bbs1,
Pm20d1, Atp2b2, Lclat1, Aph1a, Slc44a1, Nrbf2, Nop2, Sucnr1, Cox14, Setmar, Prelp, Gnai3, Scd1, Maged2, Krtap4-25, Syt8, Nudt8, Mrps24, Cracd, Abcc1, Zfp493, Fbln5, Fam13c, 4931422A03Rik, Hcar2,
Pi4kb, Babam1, Gbf1, Fancg, Slc20a1, Ccnf, Il13ra2, Aasdhppt, Ndel1, Usp19, Use1, Smarcc2, Emc8, Clspn, P4ha2, Grm2, Pttg1, Ap3d1, Tm2d3, Slc72a1, Ncbp2, Lrrc47, Fbxo24, Ccdc191, Dazap2,
Tdrd5, Cyp2s1, Anapc7, Zc3h11a, Fundc1, Ficd, Pknox1, Kxd1, Camp, Crtap, Cnot6l, Rpl26, Plcb1, Gpd1l, Zfp771, Snrpg, Gstm1, Tmem63a, Tmem131l, Rnf138rt1, Tm9sf2, Prkab2, Ankhd1, Irf7, Sf3a3,
Nrxn3, Rpa1, Rin3, Aldh8a1, D2hgdh, H13, Bak1, Ifna1, Ipp, Rab9, Tysnd1, Mok, Ndufc1, Fscn2, Shprh, Gpnmb, Odad3, Csnk2a2, Noa1, Mad2l2, Zfp472, Rab39b, Mcrip1, Slc7a8, Stk11ip,
Ttf2, Cib1, Gnas, Tepsin, Atp7b, Sec61g, Nmnat3, Gdi2, Pphln1, Cep85l, Igfbp6, Crot, Gdap2, Tbkbp1, Banf2, Kifc5b, Pou2af3, Lysmd4, Dbndd2, Mon2, Mib2, Clec4a1, Arhgef4, Lsm5, C1qa,
Lat, Mmgt2, Btbd9, Cyc1, Cdyl, Ago3, Mios, Mtnd5, Defb42, Tfb2m, Bnip1, Zbtb17, Ypel4, Gm43720, Crlf2, Ago2, Fbxw2, Plcxd2, Il23r, Pik3cg, Rnf214, Cep72, Add3, Nsd2, Pcyt1a,
Pde8a, Atxn3, B3gnt2, Alkbh5, Hsf1, Rpl13, Man1a, Fbxo25, Wif1, Eif3c, Dnajc25, Clk4, Ptrh1, Rhov, Btrc, Elavl1, Tmem65, Rpl30, Skic8, Zfp747l1, Mcts2, Polrmt, Th, Hoxb7, Smim41,
Phc2, Ptbp2, Hmgcs1, Atp6v1c1, Gfus, Wipf2, Rpp14, Pdcd5, Slc4a3, Tmem53, Ftdc1, Pno1, Zfp648, Nudt6, Prdm2, Eif2s1, Ppp2r1b, Krt222, Galnt6, Aebp2, Tshz1, Rerg, Washc3, Inpp5k, Cep112,
Elp5, Inpp5d, Derl3, Zfp975, Spire1, Bin2, Kmt5b, Bbs9, Hps3, Gja1, Ivns1abp, Naga, Pcnx2, Azin2, Ubac1, Bcl2a1a, Haus5, Rgs16, Stradb, Thbs1, Gbp4, Bin3, E2f2, Gm44503, Nrde2,
Cdc42se2, Mapk1ip1l, Srsf7, Kit, Parp14, Cyhr1, Itgb3bp, Nck1, Orai3, Zyx, Gstm3, Rec114, Cbfa2t2, Myh10, Tmem217, Tirap, Phka2, Tm6sf2, Nxt2, Nt5c1a, Fancf, Unc13d, Btbd17, H2-DMa, Mrpl22,
Manba, 1110004F10Rik, Fam167a, Qtrt1, Nectin3, Clpp, Hsd11b1, Zfp382, Cxcl1, Kcnk2, Csnk2b, Ppp4r3a, Rpia, Hccs, Sars1, Kif3a, Klf9, Steap3, Ifrd1, Ccl27a, Arfgap1, Gsr, Fabp3, Gpx4, Vcp,
Gm43518, Rela, Ino80d, Lsm11, Dnhd1, Zfp84, Gabpb1, Mettl2, Bfsp2, Plag1, Prickle1, Amfr, Asic3, Lman1, Oat, Slc6a17, Ak2, Apool, Golga4, Vhl, Hbp1, Ccnk, Afg1l, Ccdc184, Tpcn2,
Shank3, Fcgr1, Armc7, Uba6, Pcsk4, Nkiras1, Mlh3, Strn3, Ssr3, Tmsb4x, Fitm2, D17H6S53E, Capn1, Suv39h2, Gng2, Bspry, 9130213A22Rik, Rpl18a, Mlx, Rhd, Akr1e1, Orc5, Angel2, Acp1, Ksr1,
Flacc1, Tdrd9, Gm5134, Wdr26, Dcaf12, Chac2, Bad, Zc3h3, Epop, Nat10, Rab4b, Aspa, Cog1, Slc10a6, Gtf2ird2, Mycbp2, Zfp280d, Gpsm3, Hcls1, Trav6n-6, Pcbp2, Smpdl3a, Pdpr, Slc25a30, Pomt2,
Cpe, Alyref2, Usp30, Hspb1, Zfp850, Lgals4, Ecd, Rhoq, Gypc, Hs1bp3, Pde4b, Park7, Pde6a, Arl5a, Gm11042, Mapre2, Ero1a, Tnfaip8l2, Gpsm1, Zmym1, Arhgef28, Kctd10, Yrdc, Garre1, Gimap6,
Cnrip1, Serpine1, Nat9, Klf13, Dync1i2, Tmem219, Ptbp3, Slc44a3, Rangrf, Zfp94, Enox2, Rars1, Zfp583, Napa, Rasgef1c, Sgpp1, Ocel1, Cyp2j9, Retreg2, Akr1b8, Rasal2, Cdkl4, Cox7c, Tbl2, Traf3,
Unc5b, Tmem67, Ch25h, Tnpo3, Ntaq1, Zfp709, Sptbn4, Csn3, Zc3hc1, Mrpl49, Noxo1, Nek2, Lemd2, Htra2, Pkp3, Micos13, Tmem43, Mc1r, Fam120c, Aftph, Ubxn2a, Clec5a, Camta1, Rdh14, Ubqln4,
Kcnk5, Garin3, Spns2, Med20, Pwwp2b, Hsph1, Smad5, Prex1, Rer1, Bdp1, Akip1, Ppp4c, Tex10, Smc4, Rptor, Ccdc6, Pik3cb, Pcdhgb6, S100a13, Nampt, Lca5l, Themis, Fxn, Cox7b, Chchd2,
Cdca2, Arhgef15, Kif3b, Snrnp70, Cuedc2, Mkks, Cyp51, Mgst1, Septin10, Acacb, Slc25a42, Pdcd10, Myl12b, Ppil1, Sirt3, Cnbp, Zfp568, Glt6d2, Rasl2-9, Cep152, Myo19, Plekha2, Snrnp27, Srpk2, Lman2l,
Slc31a1, Prkcz, Mocs3, Sec11c, Ahi1, Timmdc1, Mpzl1, Zfp2, Mllt1, Mindy1, Zbtb5, Stxbp5, Fcna, Casp16, Gm10762, Atp5mf, Ltn1, Smpdl3b, Shisa5, Cacna1b, Tmem131, Rpl14, Rora, Capzb, Lin9,
Rnf39, Gmeb2, Shc4, Gid4, Gpr183, Raly, Ogn, Slamf6, Tceanc, 1810062G17Rik, Nol6, A630001G21Rik, Tpm3, Zfp365, Lrp11, Iftap, Ccdc146, Prr14l, Stab1, Nfatc2, Gxylt1, Ubap1, Rps27a, Klrg2, Pacs1,
Apol6, Mark2, Rem2, Smarce1, Zfp268, Gbgt1, Meiob, Axl, Tmem87a, Pcdh17, Sugp2, Ctdspl2, Pomt1, Rfc3, Tk1, Chp1, Pnp, Gm49486, Podxl2, Prn, Spint2, Nucks1, Cemip2, Pbrm1, Cdc42ep4,
Arhgap27, Morn1, Sppl2a, Zcwpw1, Ccl6, Fgd6, Top2b, Ppp1r37, Negr1, Adcy7, Myh1, Cep83, Maco1, Flot1, Emc3, Med10, Rpn1, Gckr, Ecsit, Shank2, Zfyve1, Mrps23, Dnajc1, Gm5142, Fnbp1,
Smim7, Cadm4, Cnot12, Enkur, Cst7, Xiap, Grm8, Arpc4, Rragb, Tfcp2, Eif2b3, Tbcd, Eef1akmt1, Tctn1, Lif, Gaa, Adam23, Rab8b, Vwa7, Rbm18, Calml3, Echdc3, Zc3h12d, Brd9, Tceal9,
Slc25a27, Pex6, Golph3l, Bms1, Cybc1, Zfp606, Nmb, Ndufaf7, 2310033P09Rik, Dut, Sfmbt1, Arhgap35, Mrpl32, H3-3a, Ube2d2a, Extl1, Msh2, Snapc1, Cul1, Map2k6, Ptprs, Zfp341, Zfp157, Pla2g4c, Myadml2,
Heatr9, Gdf5, Trak2, Nbas, Rusc1, Htatsf1, Cxcl2, Frmd5, Chst14, Tnc, Qars1, C1galt1c1, Xkr6, Pcid2, Xab2, Krcc1, Rsl1, P2ry10b, Klrb1a, Poldip3, Pard6b, Tmem170, Kntc1, Klrb1b, Wsb1,
Vav3, Qtrt2, Nudt22, Siah3, Prrt1, Adra2b, Nfkbia, Hoxa11, Snx11, H2az1, Prop1, Ywhae, Smim13, Rpl7a, Mtus1, Dusp10, Arg2, Btla, Ogfod1, Slc50a1, Fbxo32, Tlr6, Rimkla, Scmh1, Mamld1,
Smurf1, Snrpd2, Pycr2, Wtap, Kif3c, Cd79b, Zfp740, Gon7, Tmod1, Eif3b, Usp45, Klra2, Phlpp2, Cimap2, Tlk1, Prep, Wdr13, Cdc42ep2, Zfp663, Zfp277, Mxd1, Parn, Iah1, Zpld2, Obi1,
Sec23b, Fbxl9, Rpp25l, Zfp933, Txnrd3, Matk, Ercc6l2, Krt80, Pfdn6, Srrm4, Rab3ip, Or51r1, Esyt3, Mpeg1, Rhobtb3, Son, Cth, Mkrn3, Mycl, Sec61a2, Hipk1, Ca7, Cops8, Gm20708, Fam114a1,
Tspear, Brd10, Tacc3, Acot2, Micu3, Plbd2, Maskbp3, Cluh, Tsc22d2, Supt7l, Plekhf1, AU041133, Nit1, Kctd12, Szrd1, Fgr, Snx1, H2ac7, Itgb7, Rfesd, Arpin, Cul3, Ugt1a8, Sfxn4, Tmem216,
Myo1b, Sema3a, Mturn, Leprotl1, Helb, Rnf157, Cxcr4, Cdc42se1, Tmem107, Ccdc71l, Filip1, Phactr1, Stx8, Klhl7, Rangap1, Rnf123, Micu1, Spmip6, Ccr8, Themis2, Parp10, Trim12a, Anapc5, Eva1c, Garin1a,
Trp53bp1, Kcnh3, Sgta, Lrrc25, Flcn, Prrc2a, Ndufb10, Snapc5, Tll2, Ubc, Nsmce4a, Ppme1, Phxr2, Chad, Acap3, Ifitm3, Mmp13, Samd8, Tmem38a, Atp2b4, Mllt6, Tmem63b, Tsnaxip1, Gpbp1l1, Galnt4,
Tusc1, Tada1, Blvrb, Rnf44, Sys1, Ptp4a3, Strap, Tspan8, Trappc3, Pick1, Vma12, Mis12, S100a5, Rbms2, Mrrf, Ppp3r1, Jade3, Vrk1, Rpl36, Fbxl5, Tbc1d14, Lnx1, Snx8, Zfp800, Sptssa,
Anxa5, Trp53bp2, Bdh1, Ifitm6, Ism2, Ctps2, Socs4, Ift140, Neurog3, Sh3bp2, Rint1, Afp, Acot1, Gpt2, Cited2, Ppp1r13l, Pla2g12a, Ushbp1, Ercc3, Syngr1, Izumo4, Mast4, Cpeb4, Nlrx1, Mt4,
Bsn, Ier3, Pik3r4, D130043K22Rik, Fndc3a, Spata20, Hsf2, Scn2a, Eif2b4, Fam171a2, Nfkbie, Ms4a7, Pkp4, Tiparp, Plaa, Stx3, Trbv12-2, Rb1cc1, Fbxo4, Mrpl37, Vipas39, Morc2a, Prpsap1, Fam3c, Map10,
Inpp5b, Fam168b, Neu3, Rpa3, Ppargc1a, Mtmr3, Cars1, Dnmt3l, Snx4, Cct7, Usp4, Api5, Tmem150b, Zc3h15
